# Glycerol kinase deficiency, juvenile form

Organism: Homo sapiens
Source: Orphanet rare diseases and associated genes

Juvenile glycerol kinase deficiency (GKD) is an uncommon form of GKD characterized by Reye-like clinical manifestations including episodic vomiting, acidemia, and disorders of consciousness.

Associated genes (1):
- GK (glycerol kinase): disease-causing germline mutation(s), PMID:8651297

Identifier: ORPHA:284411
Parent terms: is a Isolated glycerol kinase deficiency
